# endoplasmic reticulum membrane organization (GO:0090158)

Organism: Mus musculus
Source: miEAA, GO Annotations indirect mature

microRNAs (10):
- mmu-miR-9-5p
- mmu-miR-344d-3p
- mmu-miR-324-3p
- mmu-miR-5110
- mmu-miR-1912-3p
- mmu-miR-214-3p
- mmu-miR-344e-3p
- mmu-miR-758-3p
- mmu-miR-761
- mmu-miR-410-3p
